Organism: Saccharomyces cerevisiae S288C
Source: Gene Ontology annotations
Aspect: cellular component
Evidence codes: IBA biological aspect of ancestor; IDA direct assay; IEA electronic annotation; IMP mutant phenotype

Genes annotated directly (7):
- APE2 (metallo-aminopeptidase): located in, IDA PMID:383482
- ASP3-1 (asparaginase ASP3-1): is active in, IBA | located in, IDA PMID:238936
- ASP3-2 (asparaginase ASP3-2): is active in, IBA | located in, IDA PMID:238936
- ASP3-3 (asparaginase ASP3-3): is active in, IBA | located in, IDA PMID:238936
- ASP3-4 (asparaginase ASP3-4): is active in, IBA | located in, IDA PMID:238936
- ATH1 (alpha,alpha-trehalase ATH1): located in, IDA PMID:15128531; IEA
- PHO3 (acid phosphatase PHO3): is active in, IBA | located in, IMP PMID:2676709

Genes annotated directly: is active in, IBA (5):
- PHO11 (acid phosphatase PHO11)
- DIA3 (putative acid phosphatase DIA3)
- ASP1 (asparaginase ASP1)
- PHO5 (acid phosphatase PHO5)
- PHO12 (acid phosphatase PHO12)

GO term: cell wall-bounded periplasmic space
The region between the plasma membrane and the cell wall in organisms lacking an outer cell membrane such as yeast and Gram positive bacteria. The region is thinner than the equivalent in Gram negative bacteria.
Identifier: GO:0030287
Synonyms: cell wall bounded periplasmic space; cell wall-enclosed periplasmic space
Parent terms: is a periplasmic space
